Organism: Rattus norvegicus
Source: Rat Genome Database disease ontology annotations
Evidence codes: ISO sequence orthology; ISS sequence or structural similarity

Genes annotated directly (1):
- Sh3bp2 (SH3-domain binding protein 2): ISO from OMIM; ISO from ClinVar PMID:11381256; ISO PMID:11381256; 1 more

Disease: cherubism 1
A cherubism that has material basis in heterozygous mutation in the SH3BP2 gene on chromosome 4p16.3.
Identifier: DOID:1856
Synonyms: CRBM; SH3BP2-RELATED DISORDER
Parent terms: is a autosomal dominant disease; is a cherubism
